GO term: regulation of TORC1 signaling
Species: Homo sapiens
Database: Gene Ontology annotations
Description: Any process that modulates the frequency, rate or extent of TORC1 signaling.
Identifier: GO:1903432
Synonyms: regulation of TORC1 signal transduction
Parent terms: is a regulation of TOR signaling
Regulates: regulates TORC1 signaling
Child terms with annotated genes: negative regulation of TORC1 signaling (56); positive regulation of TORC1 signaling (62)
Aspect: biological process
Evidence codes: IBA biological aspect of ancestor; IDA direct assay; IEA electronic annotation; IMP mutant phenotype

Genes annotated directly (11):
- C9orf72 (C9orf72-SMCR8 complex subunit): involved in, IMP PMID:27559131; IBA; IEA
- CTNS (cystinosin, lysosomal cystine transporter): involved in, IDA PMID:36113465; IEA
- DGKQ (diacylglycerol kinase theta): involved in, IMP (part of cellular response to bile acid) PMID:23767959
- DYRK3 (dual specificity tyrosine phosphorylation regulated kinase 3): involved in, IMP PMID:23415227
- KICS2 (KICSTOR subunit 2): involved in, IEA
- RRAGC (Ras related GTP binding C): involved in, IMP PMID:27222292
- SAMTOR (S-adenosylmethionine sensor upstream of mTORC1): involved in, IDA PMID:29123071; IDA PMID:35776786
- SAR1A (secretion associated Ras related GTPase 1A): involved in, IDA PMID:34290409
- SAR1B (secretion associated Ras related GTPase 1B): involved in, IDA PMID:34290409
- SESN2 (sestrin 2): involved in, IDA PMID:36528027
- SMCR8 (SMCR8-C9orf72 complex subunit): involved in, IMP PMID:27559131

Further genes annotated to more specific terms (102):
AKT1, AKT1S1, ATM, ATP6AP1, ATP6V0C, ATP6V0D1, ATP6V1A, ATP6V1D, ATP6V1E1, ATXN3, ATXN3L, AXIN1, CASTOR1, CASTOR2, CASTOR3P, CLEC16A, CSNK1A1, CUL3, DEPDC5, DEPTOR, EP300, FLCN, FNIP1, FNIP2, GABARAP,
GPR137, GPR137B, GPR137C, GPR155, ITFG2, KLHL22, KPTN, LAMTOR1, LAMTOR2, LAMTOR3, LAMTOR4, LAMTOR5, LARS1, MAPK3, MAT2A, MIOS, NLK, NPC1, NPRL2, NPRL3, OGT, OTUB1, OTUD5, OTUD7B, PELI1,
PIH1D1, PIM1, PIP4P1, PRKAA1, PRKAA2, PRKACA, PRKACB, PRMT1, PSENEN, RBX1, RHEB, RHEBL1, RNF152, RNF167, RPS6KB1, RRAGA, RRAGB, RRAGD, SEC13, SEH1L, SESN1, SESN3, SIK3, SIRT1, SLC38A9,
SPAAR, SRC, SRMS, STAMBPL1, STING1, STK11, SYK, SZT2, TBC1D7, TBK1, TSC1, TSC2, TULP3, UBE2D1, UBE2N, UBE2W, UBE3A, USP32, USP4, USP6, USP7, VHL, WAC, WDR24, WDR59,
YWHAG, YWHAZ
